Organism: Aspergillus nidulans FGSC A4
Source: Gene Ontology annotations
Aspect: molecular function
Evidence codes: IBA biological aspect of ancestor; IEA electronic annotation

Genes annotated directly (1):
- tpc1: enables, IBA; IEA

GO term: thiamine pyrophosphate transmembrane transporter activity
Enables the transfer of thiamine pyrophosphate a substance from one side of a membrane to the other.
Identifier: GO:0090422
Synonyms: thiamine diphosphate transporter activity
Parent terms: is a thiamine transmembrane transporter activity; is a organophosphate ester transmembrane transporter activity; is a quaternary ammonium group transmembrane transporter activity
